Organism: Rattus norvegicus
Source: Gene Ontology annotations
Aspect: biological process
Evidence codes: ISO sequence orthology

Genes annotated directly (1):
- Igf2 (insulin-like growth factor 2): involved in, ISO

GO term: spongiotrophoblast cell proliferation
The multiplication or reproduction of spongiotrophoblast cells, resulting in the expansion of the population in the spongiotrophoblast layer.
Identifier: GO:0060720
Parent terms: is a cell proliferation involved in embryonic placenta development; part of spongiotrophoblast layer developmental growth
